Disease: aortic valve disease
Species: Danio rerio
Database: Alliance of Genome Resources disease annotations
Description: A heart valve disease that is located in the aortic valve.
Identifier: DOID:62
Synonyms: aortic heart disease; aortic valve disorder; aortic valvular heart disease; aortic valvular heart disorder
Parent terms: is a heart valve disease; is a aortic disease
Child terms with annotated genes: bicuspid aortic valve disease (13); aortic valve stenosis (235); aortic valve insufficiency (5)
Evidence codes: IEA electronic annotation

Associated genes (6):
- egfra (epidermal growth factor receptor a (erythroblastic leukemia viral (v-erb-b) oncogene homolog, avian)): implicated via orthology, IEA based on Egfr (Mmu)
- elna (elastin a): implicated via orthology, IEA based on Eln (Mmu)
- elnb (elastin b): implicated via orthology, IEA based on Eln (Mmu)
- hey2 (hes related family bHLH transcription factor with YRPW motif 2): implicated via orthology, IEA based on Hey2 (Mmu)
- rbpja (recombination signal binding protein for immunoglobulin kappa J region a): implicated via orthology, IEA based on Rbpj (Mmu)
- rbpjb (recombination signal binding protein for immunoglobulin kappa J region b): implicated via orthology, IEA based on Rbpj (Mmu)

Further genes annotated to more specific terms (246):
myl2b, myh7bb, igf1rb, dre-mir-451a, pkd1b, myoz2a, meis2b, tnni2b.1, tnnt2b, igf1ra, casq2, mylpfa, bambia, fhl1b, pkd1a, notch1b, icam3, baz1b, fzd3a, klhl24b, ccn2a, slc25a5, myh7l, pth1a, myhz2,
limk1a, egr1, vwf, myhz1.2, lgals3b, ace2, bambib, coa5, fhod3b, capn2a, adrb1, bcl2b, rfc5, becn1, tnnt2e, mypn, igf1, calm3b, myh6, ptpn1, actb1, sp7, clip2, fzd3b, cav1,
tnnc1a, fkbp6, myl9b, htr2b, nexn, prkag2b, mmp9, mybpc3, hmox1a, dlg4b, mbl2, zgc:174855, hbl4, nkx2-5, esr2a, myh7, myhz1.1l, agt, apobb.2, trim63a, ankrd1b, smad6b, rcc1l, hspd1, orai2,
gata5, calm3a, apobb.1, ctslb.4, myh7ba, exoc5, ahr1a, alpk3b, tnnc1b, il6, smyhc2, ncf1, corin, actc1a, csrp3, pln1, ptpn11a, limk1b, nsun5, ucn1, mmp2, map1lc3a, myoz2b, jarid2b, limk2,
coa6, hbl1, rfc2, myo6b, myo6a, erbb2, tnnt2c, ephx2, ctslb, myl2a, ndufa7, trmt5, bcl2a, loxa, fto, cacnb2a, sdhda, ttn.2, lztr1, acad9, ighd, capn2l, nras, smyhc3, klhl24a,
dspb, tnni2a.4, tnnt2a, cox15, hbl2, myhb, ctsl.1, gtf2ird1, jph2, admb, myhz1.3, tpm1, cox6b2, ankrd1a, smad6a, myl13, timp2b, casp3b, cyp1a, timp2a, fads2, trim63b, map3k7, mtpn, myl9a,
tnni2a.2, nfatc1, ctsla, ogt.2, ahr1b, myl10, tnfa, cox6b1, acte1, ogt.1, vclb, notch1a, stim1a, bud23, cav3, dnajc30b, gzm3.2, smyhc1, tnni2a.3, fzd9b, hrasa, dnmt1, fnip1, nop2, tcap,
mylpfb, sdhdb, tnni2b.2, tpma, fhl1a, si:dkey-251i10.1, actc2, fzd9a, actc1b, cd40lg, enpp1, myhz1.1, si:ch73-208g10.1, cacnb2b, vcla, klhl41b, lmna, capn2b, cs, jarid2a, casp3a, orai1b, myhc4, cacna1c, si:dkey-239j18.2,
acta1b, klhl41a, acta1a, sco2, pth1b, xirp1, src, cyp4f3, eif4h, tnfrsf11b, zgc:174153, hrasb, nmnat2, tnni2a.1, pepd, wdr1, fhod3a, flncb, lamp2, esr2b, tnfb, slc25a6, flnca, myl7, ttn.1,
meis2a, adgrl4, dspa, apoba, vdra, edn1, ace, vdrb, lgals3a, robo4, zmp:0000000930, cd36, ndufs2, zgc:55558, eno3, gtpbp3, alpk3a, prkag2a, zgc:174154, cyp1b1, slc25a4
